Gene list: regulation of necrotic cell death (GO:0010939)
Species: Caenorhabditis elegans
Database: WormEnrichr library Coexpression Predicted GO Biological Process 2018
Set type: genes predicted for the term from their co-expression with genes already linked to it

Genes (200):
sbt-1, aex-3, dkf-2, twnk-1, sem-4, eat-6, feh-1, pck-1, unc-51, egl-2, F10E7.9, grk-2, aex-6, rimb-1, lin-18, cha-1, hda-4, jac-1, npr-28, unc-10, cal-4, pde-4, gnrr-4, flp-1, unc-58,
unc-36, olrn-1, jnk-1, tbc-8, egl-3, lgc-46, lgc-50, tag-180, unc-70, gpa-7, flp-18, nhr-3, hlh-30, kcc-2, clp-4, unc-16, nkb-1, mef-2, npr-3, kin-2, ptl-1, acy-2, cho-1, tmc-1, amt-3,
egl-21, ccb-1, glc-3, lin-59, sad-1, tom-1, pkc-1, cdka-1, vhp-1, camt-1, snt-4, ceh-14, ubc-17, ist-1, cpna-5, unc-103, gar-2, glr-5, M03C11.1, nca-2, unc-9, unc-2, F54C9.7, madd-4, unc-17,
cmk-1, unc-31, ceh-18, gpa-3, nlp-14, unc-32, rga-6, nep-2, pde-3, cab-1, zfh-2, unc-49, cfi-1, unc-77, lgc-56, unc-13, unc-25, nlg-1, dop-1, daf-5, trp-1, dop-2, unc-18, kin-29, ncr-1,
egl-36, gpb-1, pde-1, trp-2, npr-16, tyra-3, syd-1, pde-6, unc-14, K09E9.4, pdfr-1, tub-2, frm-3, gpcp-1, lin-2, gbb-1, kin-36, kin-1, lgc-58, nhr-6, jph-1, exc-7, trk-1, ubc-21, aat-5,
ckr-2, daf-37, dyc-1, twk-17, saeg-1, F21D12.3, unc-79, sta-1, ida-1, unc-43, cca-1, bug-1, tpa-1, madf-9, abts-3, ptp-3, cccp-1, mgl-2, unc-47, twk-39, sol-1, egl-4, unc-64, rbc-1, unc-104,
klu-1, dyn-1, che-12, ncx-4, unc-80, scd-2, zoo-1, lad-2, qui-1, plc-1, avr-14, lin-14, mca-3, marc-5, unc-44, mgl-3, dgk-1, egl-8, egl-19, tax-6, gar-1, lron-14, unc-73, plx-2, unc-41,
unc-7, gbb-2, rig-6, slo-2, dop-5, sng-1, hif-1, mec-1, eat-4, dop-3, slo-1, acy-1, lgc-39, ace-2, rab-3, unc-53, egl-10, sma-9, tbc-16, gcy-28, rbf-1, syg-1, mec-4, dlk-1, clip-1
